Organism: Drosophila melanogaster
Source: Alliance of Genome Resources disease annotations
Evidence codes: IEA electronic annotation

Associated genes (1):
- Spx (Spliceosomal protein on the X): implicated via orthology, IEA based on SF3B4 (Hsa)

Disease: Nager acrofacial dysostosis
An acrofacial dysostosis characterized by underdeveloped cheek bones, very small lower jaw, cleft palate, defects in the middle ear, absent eyelashes, and a notch in the lower eyelids called a coloboma, in children.
Identifier: DOID:5768
Synonyms: acrofacial dysostosis 1, Nager type; Acrofacial Dysostosis, Nager Type; AFD; AFD1; AFD, Nager type; Mandibulofacial dysostosis, Treacher Collins type, with limb anomalies
Parent terms: is a acrofacial dysostosis; is a Mandibulofacial Dysostosis
